Organism: Homo sapiens
Source: KEA3, STRING library
Content: functional partners from STRING

Associated proteins (2668):
RAP1A, MT-ND6, ZNF558, E4F1, AVPI1, OR52N1, OR4D10, NFKB1, STK38, MT-ND4L, ZBTB9, MYLK3, MFN1, ALOX5, ZNF865, OR6K3, SLC3A2, AKAP4, SARAF, TMEM245, ZNF652, KCNMB1, TBC1D14, TPRKB, KIAA1586,
ZNF433, ATP2B2, ZNF780A, STX1A, PCSK6, CACNG5, NDUFA7, GRB2, PDE11A, OR52K1, DUX4L1, GSK3A, IKZF3, DISP2, DNAJC25, OR6N1, TRPV6, OR6C2, CTNNB1, CREB3L3, ZNF84, ZNF611, OR2A14, OR1L4, ZNF497,
ZNF578, OR10G7, ADH1B, PIP5K1C, ZNF569, ZNF624, ZNF34, MRAS, CDKL1, SLC6A7, MAPKAPK5, ZNF772, CDK10, UPK2, ZNF148, ZNF284, ZNF274, ZNF814, OR1A2, OR13C4, RASL12, KCNB1, ZNF705D, FOXO3, RLF,
FOXA1, XDH, CDK9, ACTR3, ABCC8, NOS1, OR1M1, MLC1, NACC1, PPM1L, GNAT2, PPP3CB, FEZF2, QSOX1, GNG4, COXFA4L2, BCL2L1, TRPV4, ZFP30, SH3PXD2B, SH3PXD2A, STX11, NDUFA11, ETNK1, FOXK1,
CMPK1, BATF, PTK6, ZNF667, SP6, ZNF239, OR5AS1, ZNF280A, RHOT2, PDE4B, JDP2, OR4P4, PRDM5, OR7G3, ZNF623, OR11G2, IP6K3, PRKG1, MAPRE1, OR6N2, CAMK4, SMPD1, OSBPL3, ZNF560, CDKL4,
CUX2, PLCB2, ARL10, ZNF679, OR4M1, FOXJ2, LMF1, ZNF862, RHOD, OR9A2, ZNF786, HSPA1B, ITPR2, ZNF550, TPK1, SLC6A18, DERA, OR6B2, ZNF221, SCN1B, DAZL, EIF4H, PBX1, INSR, FOXD4L4,
KLHL24, NIPAL3, OR4S2, SLC6A9, OR2A5, ZNF845, CDC16, OR9G1, OR52B2, ZNF524, PKN1, SHH, CPLANE2, FOXJ1, ZNF345, OR3A3, HNRNPAB, GRK2, OR5L1, MAZ, SMPDL3A, TRIM23, SCN7A, HSPA1A, ZNF831,
ATP1B1, ZNF491, PTPN13, ARAF, ZSCAN5DP, PTPN2, CCNL2, PAX3, POGZ, FRAS1, GNG3, GRIN2C, CLK1, ZNF267, MAP3K5, IL1B, CALML6, PDE6C, ZBTB45, ZBTB39, STIP1, AKAP9, PTPN6, ZNF577, CACNA2D1,
ZNF311, CNBD2, YWHAB, ZSCAN32, OR2W3, CACNB3, NR3C1, NDUFV3, GEM, OR1G1, ZNF275, OR6M1, ZBTB4, OR2A2, OR8G1, MIR1199, HIVEP3, ZNF426, OR4C13, ZFP14, ZNF250, AKAP7, ZNF791, LASP1, ZBTB47,
ULK3, CHTF18, ZNF695, CACNG1, PTPN22, ZNF414, MAPK14, MLF1, WASF3, AKAP13, OR10G4, ZNF354A, RASGEF1B, OR7D4, ARL6, ZNF776, MRPS26, ATF2, MT-ND2, OR8B12, OR1E1, RAB20, RASGRP3, NDUFB8, OSBPL7,
ZSCAN29, FOXG1, WDR19, SLC6A3, KDM4E, RASIP1, TMOD2, HSF1, ACTR2, RALY, MYO1D, SOX5, RAP2C, ZNF256, STK17B, CARM1, KDR, ZNF383, ZNF554, OR2T3, PTPRU, PIK3CA, TNP2, DIRAS2, RTL5,
ACP5, OR51B2, OR5B17, PHLPP1, AKAP10, OR13J1, ZNF165, OR11H4, RAB12, ATP2A2, ZSCAN5B, OR8D2, DYRK1A, CSNK2A1, KLF1, SGPL1, MAP2K4, PDIK1L, ZNF76, PRKACA, ZBTB49, ZNF18, ZNF773, ATG4B, RIT2,
OR2C1, ARMCX2, ZKSCAN4, ZNF214, NXPE4, RHBDF1, ZNF253, OR2T33, MAPK9, OR5M1, OR10H1, LPIN1, ZSCAN31, PPP4R1, F2, OR10X1, ZFP90, BSN, OR5H14, ZNF440, ZNF736, CAMK1D, TANC1, ZNF562, ZFP69,
OR11H12, ZNF75D, ZNF792, CDKN2C, ZNF671, ZNF174, KSR2, ZBTB20, CACNG3, SLC6A14, KLF6, EPS15, OR52E2, FURIN, ZNF512, FAIM2, FOXO4, EIF5, CIB1, RESP18, ZNF628, CTCF, ATP2B4, CTNND2, PRDM6,
CALR, KSR1, HNRNPD, TRPV5, ZNF17, FXYD1, HNRNPA1, OR2T29, PNPLA1, MYO5A, ZNF563, PAK5, PTPN4, OR4A5, PPP1CA, ZFPM2, ZNF77, NCOA3, CTNNA3, SLC6A4, ZNF486, ZNF211, CDKN2A, PEAR1, SPTBN2,
NET1, FOXD4, STK32C, OR9G4, ZBTB24, ZNF697, OSBP, GNAI3, ZSCAN1, ARL8A, PLA2G4B, OR1N2, DCLK2, ZNF821, CD2, ZNF614, OR10G8, ZBTB25, SAMD13, SOX2, HSPA5, SHISA7, PTPN14, ZNF500, NDUFA5,
ZNF302, GFRA1, ZNF23, GAS7, POLR2J3, CALM1, CAPN2, KCNG2, XIAP, CHP1, PNPLA5, RAB4B, YY1, SCAND3, ZNF532, DPY19L3, PIK3CD, MAP2K5, ZNF470, JAK2, CDK3, CHKB, FGD2, ARHGEF3, OR5H2,
ZBTB40, ZNF681, MX1, NDUFS6, VRK3, OR5M10, OR13C5, PTPRN2, H2BC3, ZNF766, WASF1, PTPN5, CXCL12, RAP2B, SLC6A8, ZSCAN30, SLC6A19, STK39, ZNF735, KLF17, GLIS1, ZNF596, FOXD2, ZNF574, OR4F21,
SCARF2, GNAI2, RHOC, DUSP8, ZNF280C, ZNF331, ZBTB22, GPKOW, OR5A1, CACNG7, OR1L8, ZBTB42, OR52W1, ZNF708, ATP2B1, ARPC1B, STK11, NCK2, INPPL1, ZNF454, OR1E2, ZNF829, ZNF768, REM2, TRIB3,
LYRM7, ZNF518A, FOXP2, PRKAG3, TSSK2, OR4K17, ZNF738, PIK3R1, ERO1A, RAB25, FOSL1, MAPK6, CIRBP, DYRK3, ADRB2, ZNF680, NDUFA3, GLI3, OR4C16, OR2A4, H2BC11, ZNF580, ZNF570, ZFP28, ZNF502,
ARPC4, MYNN, PPM1N, HNRNPA0, GNAT1, IKZF1, DLG4, NDUFB7, ZNF107, PPP1CC, PATZ1, RAB5C, MAPK12, OR13C2, RNF25, FLNA, ARL9, POLR2G, SERPINA4, FAF1, HIPK1, PTPN21, KCNAB2, ZNF711, OR4C12,
MAF1, FOSB, ROBO2, ZNF879, ZNF728, SLC9C2, ZNF827, ZNF283, GUCY1A1, DVL2, ZSCAN9, PPP3R2, LCLAT1, OR1C1, CCNC, GNB2, PKIB, ZNF230, RALA, CRK, TMEM97, PLA2G4C, ARMC5, ZNF24, CCL4,
PPP1R1B, ZNF285, OR52I1, KLF15, KLF13, PAX6, OR56A4, ZNF800, ATMIN, ZNF778, KLHL28, ITSN1, ZNF541, CDK18, OR9Q2, TTLL6, ZNF226, PDE4DIP, CCNI, BLK, ZNF19, OR14I1, ZNF707, ZNF329, PKM,
ZNF514, CDK4, MED13L, OR1N1, CIB4, ZNF43, SOX30, NCCRP1, ZNF224, MAPK3, ZFP42, ATP1A1, PCSK2, KCNJ9, RAPGEF3, OR5M9, PTPRH, RAB11A, PPP1R14B, DFFB, OR5P3, ZFPM1, OR10G2, NDUFA1, ARL3,
PAX8, GSPT2, DPY19L1, REPIN1, PTPRC, DNM1, ERO1B, KIFBP, TTC31, TMEM14C, DAAM1, HTATIP2, ZNF483, ARHGDIA, MAP2K3, CDK2, LRRK2, DPY19L4, YWHAZ, FN1, ADCY10, ZNF41, NKG7, AKAP1, TSSK1B,
NIPA1, LPIN3, OR8S1, ASCC1, PPP1R1A, GLI4, RASL11B, LCMT1, STPG2, RHOBTB3, STX2, GNB1, OR52D1, PIK3CB, OR52M1, NUAK2, SOX15, OR51V1, CNNM4, H2BC4, SP3, VAPA, CACNA1F, OR2T1, XTBD1,
GABRB2, KRABD1, NUAK1, ULK1, SLC6A6, BATF3, CAPS, MPDZ, GPBP1, MT-ND5, OR1S2, PPP3CA, ARF1, RBAK, KLF16, TRRAP, ZNF714, ZNF177, SLITRK6, SYT4, KDM1A, PDE4C, ZNF510, OR56B1, PDE9A,
GPRASP2, OR1L3, ZFP2, ZNF620, SOS1, ZNF257, GNA11, TGFBR2, CAPN11, ZNF138, HSPA13, OR10K2, STAB1, ARL14, MYO1H, GRIN2B, GFRA4, PDE2A, TLN1, FZD1, TCF12, RHBDL3, ZNF117, ZNF451, EIF2S2,
GNA13, SFN, ARHGEF10L, PLAGL2, ZNF616, OR5M11, ADH5, ZNF66, CALML3, ZNF653, CNNM3, TNP1, GNA15, CYP4F3, PIM1, OR6C4, OR2Y1, RSBN1L, RAC3, SMG1, ZNF627, SUFU, FEZF1, HSPA1L, TECR,
OR8U1, MAPK8, DAPK3, NHERF1, PPP3CC, OR52B6, MED1, ADCY1, NIPA2, DNAJC6, GZF1, ZNF641, ETFDH, OR5F1, RAB31, OR10S1, MBTPS1, ZNF85, OR4D6, GABARAP, FOS, ZSCAN23, RAF1, MYO3B, FBP2,
GABRG2, CDK5R2, NDUFB1, ZNF431, MAPK15, KLF11, RYR2, GNAQ, RLN3, GUCY2C, ZNF134, ZNF146, ARPC2, ARHGEF28, OR5V1, OR5B12, GAPDH, STAR, OR5P2, ZKSCAN8, OR5AK2, NR4A1, OR51B5, ZNF316, ARHGDIB,
PRRT2, RASL10A, OR2H2, OR5D16, BOLA2B, OR6P1, ZNF410, FOXA2, OR2L13, PTPRK, PLIN1, ZNF296, DKK3, ADCY9, IFT81, OR10G3, GPRASP1, ZBTB12, KLF12, ZNF730, PDIA4, GFI1B, TRA2B, RERGL, SMPDL3B,
ARF6, PNCK, ZNF215, TREH, ZNF605, ARFGAP1, NIPSNAP3A, ATF7, PTPRT, PGR, OR10R2, ACTB, ZDHHC2, SLIRP, KLF9, NFATC1, EP300, OR51I1, BIRC3, ZNF559, ZNF658, OR8J3, OR2A25, OR2F1, PAK4,
PUS7L, SLC8A1, HSPA4, ZNF304, MRPL9, HSPA14, ADCY6, ZFX, EIF3CL, ZSCAN4, OR5AU1, NPY4R, IL3, ZNF506, KLF2, ZNF213, ZNF687, PIP4K2B, WIZ, PRKACG, KCNC2, RASD1, ZNF785, NFKBIA, FOXM1,
OR6K6, OR10K1, ZNF660, ADAM9, FOXQ1, PDE7A, ADCY5, ARL15, AQP2, ZDHHC20, BMP4, HIPK4, UNC5A, OR2H1, PCCA, HK1, HIVEP1, OR52N2, TEAD3, ZNF235, POLR3H, OASL, SEMA5B, ZNF761, CHEK2,
ZNF700, ZNF154, OR5H1, FOXH1, DPH6, TRPV2, ZIC5, FOXE3, ZNF25, OR4D2, ZNF675, GNPTG, TRAF3, RHEBL1, OR1B1, IGF1, GAK, ZNF280B, ZNF808, PITPNM2, ZNF317, MAP4, ZSCAN21, H1-1, GSPT1,
ZNF320, CORO2B, ZNF853, FOXL2, RASGRP2, OR51L1, PTPN23, OR4E2, MOB1A, CDC42, KCNU1, PDIA2, RSPO1, GNAT3, RET, OR7C1, ABHD4, A1BG-AS1, OR6X1, ZNF367, MAP1LC3C, SCN1A, ZNF546, OR51G1, GNAO1,
OR4K15, ARF4, H2BC6, ZNF852, ZNF691, ATF3, GNG12, HIPK3, PRDM14, MPP2, CREB3L4, ZNF468, ZNF599, OGT, ZBTB35, OR52B4, OR2L8, ZNF335, OR2D3, OR4A47, ARF5, CSNK2A2, ZNF844, RPS27A, ADH1C,
ARL6IP5, ZFP3, BTRC, CSK, ZNF618, PAX4, KDM6B, OR2B3, PRKCE, EDN1, CCL11, OR10A2, OR2B11, IKBKB, RIMS4, SLC9A6, DIRAS3, ZNF35, OR6C1, OR11L1, ZNF490, OR52H1, FOXO1, ZNF268, H2BC10,
PPP1R12B, GABARAPL2, SLC6A1, KCNQ1, CAMKV, OR2M5, PIKFYVE, NDFIP1, PNPLA6, OR4C3, OXR1, ITSN2, GDNF, PRDM15, OR2AG2, EPS15L1, OR52N5, ZBTB43, RASL10B, OR56B4, OR52J3, ZXDB, ITGB1, ADAM10, CDK5,
GRIA3, OR51M1, BMP2K, OR52I2, PRDM10, ZNF582, OR2G3, FOXP3, C1QB, MECOM, PPP5C, TTC12, ARL5C, ZNF441, PABPC3, ZNF101, RSBN1, OR5M3, AQP10, ZNF540, RHOU, BRAF, SCN5A, MX2, TCP11,
GTF3A, OR8J1, OR10J1, AKT1S1, AR, ZNF160, ZBTB48, ZNF493, ZNF555, OR1J4, OR8I2, ZBTB46, PTPRD, H2BC12L, PSPN, CSNK1D, KLF4, ZFP62, NDFIP2, OR5AN1, OR13C8, FOXE1, MAP2K1, RHEB, PAK2,
ZNF195, MAPK4, ARHGAP20, CALML5, CREB1, OR8B4, OR7C2, ZNF836, FOXL1, ZBTB7B, OR7G2, OR1D5, ZNF782, ILKAP, LRRK1, RPS3, DUX4L2, PCSK5, PPP3R1, ZNF419, HS2ST1, SOCS6, ZDHHC15, ZNF721, MELK,
H2BC5, KCNS3, ZNF487, CDC25C, GNG8, SEMA5A, MT-ND1, ZNF567, GRIA1, OR4K13, RAB42, ZNF321P, OR10C1, MEF2C, SP8, RND3, DNAJA1, ZNF462, ZNF777, ZNF564, PTPRA, FOXS1, OR6C6, OR10Q1, CDK16,
CAMK2A, ZNF143, PABPC4, OR4C15, GLIS2, AKAP8, COXFA4, ZNF80, AQP3, FGF11, PIK3CG, PDE7B, AQP9, NDUFA13, ETNK2, ZNF655, MAPK11, ZBTB26, PGBD1, ZNF74, DUX4L8, FOXR2, ZNF57, OR10A4, OR10AD1,
AURKB, ZNF585A, MTOR, AP2B1, ZNF446, TSHZ3, KIAA0232, CDC27, FOXO6, OR52K2, SP1, OSR1, ZNF581, ZNF696, FOXN3, RAB5A, CACNA1C, ZBTB16, AGL, ZNF467, ZNF292, WNT1, OR14C36, PLCH2, ZNF837,
ALDH7A1, NRAS, FZD4, ZNF672, CDK15, ZFAT, AGT, YWHAH, ZNF586, PITPNB, ZNF544, ZNF488, ZNF358, ZFP91, ATR, GRK4, CACNB4, PHKA1, ZNF654, OR51S1, RAPGEF5, CAMK1G, GNG13, RIMS3, FBP1,
SLC6A16, DNM3, MYO3A, ZNF429, TMBIM4, GUCY1A2, PIM2, RHOF, KCNMA1, PLCH1, SUPT5H, ZNF362, ZBTB11, HSP90AA1, GRIA4, TTC21B, ZNF423, PFKFB1, PPP5D1P, FIZ1, CDK6, ZNF823, OR10Z1, FSTL5, CACNG2,
ZNF589, ASB15, OR51I2, CTR9, ZNF71, GYS2, PI4KA, OR1A1, KCNMB4, RAB24, ATP6V1A, H2BC8, MAP2, AKAP14, CDK1, LCMT2, KLF8, CSNK1A1, OR6B1, FOXD4L3, TTF2, ZNF443, OR6C75, SRPK2, OR2J2,
CAMK2B, OR2S2, ZNF621, ZNF384, EPHA5, OR2T8, STK36, RBM12, YWHAE, BOLL, YY2, PIK3C2G, CSNK2A3, OR5T1, ZBTB14, PDIA3, NDUFS2, PITPNM1, PSKH1, ZNF565, OR10A5, WDFY3, ZNF33B, KCNH8, ZCRB1,
PASK, OR4A16, ZNF234, PATJ, ZNF436, DUX4L4, PFDN6, HRAS, RPS25, OR51A4, ZNF343, OR2W1, ZNF716, PHLPP2, OR5H15, PCDH9, ZNF646, ZXDC, PRDM13, AURKA, MED22, PTPRZ1, ADCY8, HIVEP2, UBE2K,
ZNF587B, CAMK2D, STK25, ZNF460, ZNF16, DUX4L7, ADH7, OR4F5, MAPT, ZNF727, ZNF501, GUCY1B1, CORO2A, AQP7, ZBTB34, ZNF300, OR4F17, ZNF737, CDK17, ABCB10, NAP1L2, DYRK4, WDR35, SOX9, RABL2A,
STK4, H2BC14, ZSCAN16, MANEA, PPP2R5E, STX4, ZNF260, CREBBP, OR6A2, MYLK4, KCTD11, IKZF5, TTF1, GNB3, MYLK2, ZNF222, BOLA2, BRSK1, CSNK1G2, OR1D2, NDUFB4, DIRAS1, GRM3, PRKAG2, SLC6A2,
FMN1, GYS1, RSPO2, DUSP13B, OR7A10, NDUFB9, OR10H4, SCARF1, SRC, MAP1LC3B2, PC, ZNF157, INS, NDUFV2, OR52A5, TRAP1, ZNF726, OR5T3, CCBE1, UBASH3B, LPIN2, ZNF705A, ZNF266, PDE10A, RHOBTB2,
KLF3, ZNF394, IKZF4, CORO1B, FSCB, NPR3, ZNF2, NRTN, OR4K1, OR7E24, ZNF281, ZNF639, RSPO4, TRIM55, AKAP11, ZNF26, ORAI1, MAPK7, INPP4A, PNPLA3, ZNF724, OR3A2, NDUFS3, HSF2, PRKAR1A,
AKTIP, ZNF543, ULK4, OR8B8, GPD1, OR2D2, OR6Y1, STX19, OR52R1, H2BW2, OR4K2, HNRNPC, BLOC1S6, ATF1, NEB, CDC37, CACNA2D2, OR10T2, HNRNPA2B1, ZNF771, OR1K1, MTF1, SLC26A10P, TXNDC11, RHOJ,
RREB1, GCK, RBM34, HCK, H2BW1, EGR2, ZNF136, GTF2F1, PRKAA2, RAB2B, OR8U3, ZNF688, PRKG2, ZNF846, PDE1A, RPS6KB2, KLF5, HMGA2, CNKSR2, ZBTB1, OR5K4, RIMS2, NDUFA12, OR5AC2, ZKSCAN1,
CSNK1G3, ZNF551, ZBTB44, RHOG, OR6K2, KLF7, PTPN3, STK3, PDE6A, IHH, ZNF438, RASGRF2, TOMM70, RAP1B, ZNF79, ATG4D, ZNF665, PAH, PRDM4, ZNF670, ZNF473, CDK5RAP2, GDI2, HSPA12A, NDUFS8,
PTPRS, ZNF415, OSR2, POLR2D, ARL4A, ZNF787, CAPN9, OR51E2, TULP3, OR2F2, ZNF674, SCGB2B2, MBP, MLXIPL, ZNF334, OR14J1, ZNF248, BUB1B-PAK6, MT-ND3, ZNF92, ZFP37, EPHB2, TEAD4, CSNK1G1, CREM,
JUN, MICALL1, ZNF417, KRABD4, EIF4B, CAPN1, PIM3, PER1, PFKFB3, CSNK1A1L, PTPN20, ZBTB10, ZNF595, ZNF45, ZNF684, CLK2, FOXD1, MRGBP, PGBD2, ATP1A3, OR4N2, MAPK10, H2BC13, PTPRO, OR2M4,
SIK2, PIK3R2, GNAI1, ITPR3, ARL5A, PABPC1, AAK1, KLF14, CAMK1, OR4A15, EIF3C, ZIM3, PRKAR2B, ZNF843, OR6Q1, OR13C3, TTC28, MAP2K2, ENTPD5, CAPN6, SLC12A2, RGS17, IFIT1, CORO6, EGR4,
NDUFB3, ZNF333, NCK1, RAB5B, ZBTB8A, SCN4B, CACNA2D3, PPM1A, H2BC12, OR2V2, DYRK1B, OR4N5, RABGEF1, ZNF517, KDM4B, CAPSL, DUSP14, TRNAU1AP, ZKSCAN3, OR2T6, ESM1, ZNF585B, RAPGEF1, ZNF547, TBC1D23,
IPCEF1, CCDC88B, PABPC1L, NTRK2, NEK7, ZNF83, PTPN7, SLF1, NKRF, DDI2, CACNB1, ZNF12, ZNF208, ARL4C, IFT140, OR3A1, PRKAB2, GNG7, OR52N4, ZNF398, OR4K14, TNFAIP6, OR1L6, PDE8B, SP2,
ZNF575, RHOH, RXRA, PSKH2, ZKSCAN2, ZBTB7A, ZNF20, ULK2, HSP90AB1, OR2T11, NCAPD2, ZNF880, FGR, H2BC7, RRAD, HYOU1, KCNJ5, OR8H1, MED13, CALML4, PLEKHN1, PRPF4, MET, RAC1, OR5W2,
YES1, WDR7, ZNF597, ADCY3, CAMK2G, TMOD3, ZCCHC10, APPBP2, GFI1, PHKG2, ZNF180, RND2, PI4KB, GRIN1, RAB3A, CDK14, ZNF91, OR51B6, NACC2, GNAL, ZSCAN2, CPLX2, PTPN12, ZSCAN12, PTPRN,
ZNF790, OR4F15, LONRF2, OR10J5, RASL11A, TRIB2, RHBDF2, OR5AR1, ZNF783, PPP6C, OR1I1, STAB2, DUX4L6, ZNF649, OR6V1, GNAZ, PAK1IP1, PDE5A, YWHAG, ZNF155, PPM1B, GRIA2, MAML1, VPS13A, MAST1,
OR52E6, ATF6B, OR2Z1, ZNF701, ZNF212, FOXI1, ZNF568, PNPLA7, DNAJB14, ZNF233, ABCA1, CNNM2, GPR101, GNG2, ZNF613, PTPRB, ZNF516, OR10H2, SLC6A12, ZNF236, STK38L, BMP2, UNK, PIK3C2A, ZNF781,
ZNF579, HSPA2, HNRNPA1L2, ARL5B, EGR1, PRDM16, RABL2B, CACNA2D4, ITPKB, OR9A4, FOXD4L6, ZNF444, MLKL, PRKAR1B, PCDHB6, RAB11B, CSF2, ZNF404, REM1, PRKDC, ZBTB17, ZNF732, RASA1, PLAGL1, ZNF189,
MAPK1, KDM4A, OR4B1, CACNA1D, ZNF556, OR4D11, FOXD4L1, NEK6, PAK3, ZNF816, LIPE, PLCL1, NEK2, OR6C65, RAB4A, KDM6A, ZNF812P, PPTC7, ZBTB8B, PIK3C3, TRPV3, OR8K1, OR8K5, OR6C68, OR2T5,
ZNF813, EIF4EBP2, CAPS2, TTLL4, ZNF232, ZNF282, ZNF705G, PRP4K, BAD, PDE6B, ZNF583, KLF10, RAB2A, ZNF32, PPM1E, NDUFB11, CREB3L2, RNF216, OR5M8, OR11A1, AKAP5, ATP1B4, BRSK2, H2BC26, ARL4D,
ZNF594, ZNF571, OR2M2, ZNF251, ZNF552, TTBK1, ZNF124, ZNF479, SP7, EGR3, PTEN, PABPC1L2B, MYC, GNAS, DSC1, MYO19, SRSF10, WNT6, TRPV1, ZNF114, HK2, KCNE1, OR52E8, SYNRG, ZNF780B,
FRMPD2, ZNF549, NAPG, ZNF536, MYO1A, ZNF276, P4HB, ZBTB3, OR2G2, ZNF713, LCK, OR5K2, ATP1B3, CREB5, CAP2, ZNF774, ZIC1, ZNF197, GLI1, DPY19L2, OR2AT4, PNPLA2, OR2A12, PTPRE, CALM2,
SLC6A17, H2BC17, NDUFS4, ZNF81, OR13D1, VRK2, OR4C11, FXN, REL, TTBK2, ZNF337, ZBTB2, OR10A6, KCNJ3, NIPAL1, PDPK1, ZNF341, OR56A1, CDK7, WDR38, SEPTIN2, PSEN1, RGS4, ADAP2, ARL11,
EPHA4, RALGPS1, OR4S1, PPP2R2C, ZNF227, ZNF408, ZNF573, ASCL4, PIK3C2B, OR51G2, OR2T2, RAPGEF4, PPP1CB, OR51D1, LBR, RBM12B, RAP2A, ZNF606, MAPK13, OR4X1, RIMS1, ZNF263, OR2T12, MYO5B, OR5I1,
IQCB1, MYO1G, PDE3B, ZNF850, SGK3, RALGPS2, MEGF10, PRDM8, ARL17A, OR2M7, CNNM1, CSNK1E, STK26, SLC6A5, SLC6A15, ZNF664, GNB4, ZNF3, PITPNC1, ZEB1, SUMO1, PIP5K1B, ITGA4, OR5J2, NDUFC2,
RNF222, BCL11B, GNG11, ZNF132, RBM3, ARF3, DNAJC27, BCL6, ZNF747, ZNF425, PTPN1, CFL2, OR2T27, OR13C9, AKT2, ZFP69B, NRIP2, ATG4A, DCAF7, HSPA9, OR10H3, MIXL1, PPP2R3A, OR8G5, POTEF,
PHKG1, HNRNPCL2, OR4K5, TANC2, PRDM9, ZNF182, ZNF528, AEBP2, ANAPC10, HSPA4L, STK40, SGK1, FOXC2, SYT12, C6orf120, SCN2A, FRK, FOXP1, RHOBTB1, ZSCAN18, YWHAQ, OXSR1, HNRNPCL1, TEAD2, ERI3,
ZNF860, TH, GRK6, USP33, OR52L1, OR51Q1, TESC, GABRB3, FOXN2, GFRA3, ZNF729, OR2A1, ZBTB6, IGF2BP1, GNB5, ZNF521, HKDC1, CFTR, RGS16, ZNF584, TEAD1, ETFB, BCL2, PFDN4, OR5D14,
FOXD4L5, ZNF286B, FOXR1, GRIN2D, CSF2RA, ATP1B2, MYBPC3, RASGRP4, OR5L2, RASD2, RALB, ZNF10, ZNF668, GNGT2, DKK2, KDM4D, OR10P1, RASSF2, ZNF878, ZNF100, PHKB, FOXI3, ANKRD45, OR4X2, FOXP4,
OR5AP2, FOXA3, ZNF142, OR6B3, DDI1, PAX7, PEG3, ADH1A, CDC20, PRKAG1, CSNK2B, EZR, ZNF699, BLOC1S2, PDE4A, GRID2IP, REST, SLC71A1, TIAM2, RHOV, PPP2R1A, OR56A5, OR4F4, ZNF121, DENND1C,
USP18, KDM3B, ZNF420, PAK1, PTPN11, ESPL1, OR7A17, H2BC1, ZNF223, HNRNPA3, SLC6A20, RHOA, RRAS, ZNF496, ZFP57, PDE1B, RADIL, IP6K2, ZNF717, GABARAPL1, OR6C74, CLK4, ZNF416, PCSK1, RHOT1,
ZIC2, ZNF484, ZFP82, AKT1, TTLL11, ATP1A4, ZNF525, OR51T1, ZNF576, ZNF530, OR4F6, CCNB1, ZNF382, CACNB2, IP6K1, PLAG1, C2CD2, POLE4, ZNF784, ZNF682, OR51A7, CYP4F8, ZNF202, ZSCAN5C, OR5B21,
ZNF841, NDUFA10, TNNI3, TCP11L1, FOXJ3, NEBL, SRSF1, RAC2, ZSCAN20, MST1R, PLN, ZNF184, WASF2, BCL11A, TTLL7, ARL16, ZNF805, DYRK2, ATP2A3, GNG10, OR56A3, OR6T1, OR6S1, OR7A5, DCTN5,
OR1J2, ZNF14, ADCY4, ZIM2, OR1Q1, GRIN3A, FOXD3, OR2M3, SRSF12, DUX4L5, ZEB2, NDUFAB1, CHP2, ZNF69, PKIA, CACNG4, CORO1A, ZNF775, ZNF891, ZNF662, RRAS2, ZNF789, OR5D18, OR2C3, OR12D3,
CORO1C, OR6C3, ZNF449, SDCBP, NDUFB2, ZNF37A, KDM3A, SLC71A2, OR10V1, PPP2CB, FZR1, TLDC2, OR11H1, NDUFB6, ZNF391, ITGA1, PIP5K1A, HIF1A, OR5B3, KCNK2, CHKA, THAP1, TCF7, ZSCAN25, GPN2,
PPP2R1B, ZNF788P, MYH10, SOS2, RSPO3, MAP1LC3B, PPM1K, OR8H2, STX3, ZNF254, ZBTB5, DLG2, OR8A1, GUCY2F, OR8D1, KIF5C, DUX4L3, ZNF835, OR10AG1, SP4, EPHA1, IL3RA, DGKE, OR5H6, RPS6KB1,
ZNF442, RAB39A, GNA12, TCP11X2, ZIC3, RELA, LEF1, CUX1, OR51F2, FOXB2, PARD6G, TRA2A, MAPKAPK3, OR5B2, ZNF534, CDKL2, ZNF322, ACTG1, OR51E1, FYN, ZNF793, ZNF99, OR4C46, ZNF280D, PTPN9,
NDUFS7, ZNF566, ZNF692, ZBTB41, IQGAP1, ZNF572, KRABD5, CDKN2B, GRIN2A, NGFR, RALYL, MOS, ZNF347, VEZF1, MYO1B, ZNF610, TM7SF2, KRAS, ZFP92, ZNF718, DOCK1, RAP1GAP2, TEN1-CDK3, UHMK1, OR8B3,
RBM38, PTPRM, ZNF669, OR14A16, HSPA8, NPR2, NDUFA2, GRIN3B, ZNF70, ESR1, RCAN1, ZNF471, ARTN, OR10G9, PDE1C, SP9, FOXF2, NIPAL4, PLCB1, ZNF527, OR13G1, ZNF141, RAB22A, DKK4, NCOA7,
NDUFV1, FXYD2, ARHGDIG, ZNF44, TP73, SYNGAP1, ZBTB37, FOXN1, PRKAA1, NRIP3, STK32A, CAPN8, PRKAR2A, OR2T10, ZNF600, MYO5C, ZNF557, ATF4, OR2T34, OR2G6, SASS6, ZNF678, OR13H1, OR4D1, TSSK6,
GABRG1, STX1B, OR2J3, TCF7L1, NDUFA9, FOXF1, FOXN4, OR7D2, HNRNPDL, ZXDA, PTPRG, HIC1, GSK3B, ZNF592, ZNF175, HSF4, ZNF219, IFT25, DFFA, PLCB4, CACNA1S, ZNF407, HUNK, FZD9, NR5A1,
MAP1LC3A, ZNF98, ZNF366, PBK, ZKSCAN5, HIPK2, TSSK4, ZNF432, ZBTB32, PDE3A, STK24, OR2AP1, PTPN18, CLCN6, ZNF529, SLC9A1, CACNA1G, CDC7, UNC5B, OR10H5, STMN1, GRINA, CLK3, SIRPA, NF1,
GNA14, PTK7, GNGT1, ADCY2, RASGRF1, PLCD4, HSFX2, ZSCAN26, ZNF229, PFKFB4, IPMK, OR51B4, ZNF430, TP53RK, ZNF90, ZNF205, GPR161, NDUFS1, GUCY2D, ZNF217, GCAT, PIK3R4, MZF1, ARL8B, TMEM47,
FOXB1, PRKAB1, VPS33B, OR2V1, EFHB, CALM3, PPM1F, PHKA2, ZBTB21, CAP1, RHOB, OR13A1, TGFBR1, CD247, ZNF273, ZNF169, ARL17B, ACVR1B, ZNF324, ASPM, CTCFL, MT-ND4, OR6F1, OR8H3, ZNF648,
VASP, PPM1D, OR5A2, CENPN, NEO1, PTPRR, ZNF22, ZNF513, KLHL29, ZNF626, ZSCAN10, TSSK3, ZNF469, MAVS, PTK2, CRHBP, OR5C1, ZNF485, NDUFB10, AQP4, C1orf122, OR10A3, ZNF48, ZNF30, OR1L1,
MEGF11, TPH2, INHBA, PLCB3, ZNF512B, PLCG1, ZFP64, H2BC21, NDUFB5, ZNF28, OR8D4, OR5K1, OR4D5, ZNF397, TP53, POLR2J, MYLK, KCNJ11, CREB3L1, OR9Q1, NIM1K, RELCH, PCBD2, PTPRJ, GRK5,
PCLO, STK32B, ZNF705B, FOXK2, ZNF461, CAPN5, ZNF354C, ZNF492, RASGRP1, DKK1, WDR5, UBE2H, KCNJ6, MFN2, HSPA12B, ZNF135, MAP3K8, ZNF615, MUC7, H2BC15, TCP11L2, GLI2, ZNF561, ZNF225, ZNF287,
ZBTB38, DHH, OR51A2, RAB39B, FOXC1, OR2AE1, OR10J3, KCNMB3, VAPB, KAT2B, PCSK9, ZNF875, ZNF740, ATP2B3, OR51F1, TPP2, PFKFB2, ZNF644, IKZF2, ATP8A1, NPR1, CHEK1, ATG13, POLR1C, SLC71A3P,
NDUFA6, ZNF799, MEGF6, ZNF519, OR6C76, HSPH1, ITPR1, OR4C6, SLC6A11, ZNF445, SUGT1, ZNF746, ABHD5, ZNF630, ZNF764, ZNF507, RHOQ, OR4Q3, SP5, OR1S1, HSFX1, DHCR7, RERG, TRAF6, PP2D1,
NRAP, OR6C70, OR2K2, OR4F29, ZNF518B, AKT3, ZNF354B, OR8B2, NGF, RIPK4, ZNF619, TRIM44, TAB1, OSBPL6, KIF5A, OR9K2, OR13F1, ZNF140, TCF7L2, NPAS1, ZNF8, OR1J1, WT1, MYO1C, PDE4D,
HK3, OSBP2, NR0B2, DAPK2, ITGA2, OR2AG1, UBASH3A, STK17A, OR10A7, CSF2RB, ZNF200, ZNF181, MC2R, BATF2, ATP1A2, PPARA, ZNF710, SVIP, PITPNA, ZNF765, ZNF749, ZNF324B, ZNF7, KDM4C, AP2M1,
PKLR, PTPRF, FKBP8, ZBTB7C, ERAS, ESR2, ZNF319, OR11H6, ZNF350, ZNF418, EZH2, PXN, NDUFS5, VRK1, OR9I1, DNM2, OR52E4, IRAK4, TMBIM1, ZNF587, ZNF33A, OR2B6, IGF1R, ZSCAN5A, FOXI2,
ZNF770, ZNF264, PDE8A, OPA1, PLEKHA4, OR10W1, TSHZ2, PNPLA4, GLIS3, ZNF526, ARL13B, TRIB1, OR2L2, PPP2R5D, CCNB2, ZNF439, TPH1, NDUFA8, ZNF480, PITPNM3, H2BC9, H2BC18, HSPA6, OR2L3, DUX4,
ZNF93, ARL1, PPP2CA, OR5T2, OR4D9, OR2B2, GFRA2, OR8K3, OR2T4, RND1, SMO, OR5D13, ZNF607, ACAN, PDX1, NDUFC1, ADRB1, RIT1, FBXL22, HIC2, DNAAF11, OR1F1, RAB17, ZIK1, TOMM40,
ZNF106, POLR2C, ADCY7, SPEG, ZNF625, CHRAC1, ZNF677, CACNG8, ZNF629, OR7G1, ZBTB18, SOX8, OR5K3, ZBTB33, RAB3C, LYN, IFT122, SCAND1, RNASEL, ZFP1, OR2L5, BCL6B, PCSK4, OR4L1, RAB14,
TOMM40L, DNM1L, ZNF676, ZNF75A, CFL1, RPS8, GNG5, PPP4R4, ZSCAN22, NIPAL2, ZNF548, CACNG6, PPP1R7, NFYC, CNOT6L, CNOT3, ZIC4, PPP1R8, ACSL1, FOSL2, SGK2, ZNF396, BAX, CAPN3, MAP2K6,
ATG4C, CREB3, OR2AK2, OR12D2, AURKC, RPE, RPGR, PCSK7, DDX3X, BIRC8, CDC37L1, ZKSCAN7, PTPRQ, OR52A1, ZNF689, ZNF133, ZNF112, SLC6A13

Kinase: PRKACB (protein kinase cAMP-activated catalytic subunit beta)
